Organism: Danio rerio
Source: Alliance of Genome Resources disease annotations
Evidence codes: IEA electronic annotation

Associated genes (1):
- rspo2 (R-spondin 2): implicated via orthology, IEA based on RSPO2 (Hsa)

Disease: tetraamelia syndrome 2
A tetraamelia syndrome characterized by rudimentary or absent appendages, bilateral agenesis of the lungs, pulmonary vascular abnormalities, and dysmorphic features that has material basis in homozygous or compound heterozygous mutation in RSPO2 on chromosome 8q23.1.
Identifier: DOID:0112193
Synonyms: absence of upper and lower limbs with pulmonary hypoplasia; syndrome of tetraamelia with pulmonary hypoplasia; TETAMS2; tetraamelia syndrome 2 with pulmonary agenesis; tetra-amelia with pulmonary hypoplasia; tetraamelia with pulmonary hypoplasia
Parent terms: is a autosomal recessive disease; is a tetraamelia syndrome; is a Lung Agenesis
